dystonia 22, adult-onset
Rattus norvegicus, Rat Genome Database disease ontology annotations

A dystonia characterized by focal dystonia or tremor and mild cognitive impairment that has material basis in homozygous missense mutation in the TSPOAP1 gene.

Identifier: DOID:0060967
Synonyms: DYT22AO
Parent terms: is a autosomal recessive disease; is a dystonia
Evidence codes: ISO sequence orthology

Genes annotated directly (1):
- Tspoap1 (TSPO associated protein 1): ISO from OMIM; ISO from ClinVar PMID:25741868
